# seryl-selenocysteinyl-tRNA kinase activity

Organism: Macaca mulatta
Source: Gene Ontology annotations
Aspect: molecular function
Evidence codes: IEA electronic annotation

Catalysis of the reaction: Ser-tRNA(Sec) + ATP = Sep-tRNA(Sec) + ADP.

Genes annotated directly (1):
- PSTK (phosphoseryl-tRNA kinase): enables, IEA

Identifier: GO:0098620
Parent terms: is a phosphotransferase activity, alcohol group as acceptor; is a catalytic activity, acting on a tRNA
